# snRNA metabolic process

Organism: Saccharomyces cerevisiae S288C
Source: Gene Ontology annotations
Aspect: biological process
Evidence codes: IMP mutant phenotype

The chemical reactions and pathways involving snRNA, small nuclear RNA, any of various low-molecular-mass RNA molecules found in the eukaryotic nucleus as components of the small nuclear ribonucleoprotein.

Genes annotated directly (1):
- PRP16 (DEAH-box RNA helicase PRP16): involved in, IMP PMID:19458033

Further genes annotated to more specific terms (34):
AIR1 AIR2 BDF1 CBF5 GAR1 LRP1 MTR3 MTR4 NAB3 NHP2 NOP10 NRD1 PAP2 PUS1 PUS7 RET1 REX2 REX3 RNH70 RNT1 RRP4 RRP40 RRP42 RRP43 RRP45
RRP46 RRP6 RTR1 RTR2 SEN1 SKI6 SNR81 TRF5 USB1

Identifier: GO:0016073
Synonyms: snRNA metabolism
Parent terms: is a RNA metabolic process
Child terms with annotated genes: snRNA transcription (4); snRNA catabolic process (5); snRNA processing (29)
